Transcription factor: FOXD4L1 (forkhead box D4 like 1)
Species: Homo sapiens
Database: ChEA3 tissue library, osteoblast
Content: genes co-expressed with the factor in samples of this tissue

Co-expressed genes (299):
RBMS1P1, RGCC, SYPL2, OAF, TPRA1, NDN, ITPKC, S1PR3, HSD11B1, TNFAIP3, WNT2, DPT, CISH, GGTLC2, ADCY3, EHD3, MGAT1, ADM, EDNRB, GRIA1, FBLN1, POM121L3P, ACVRL1, RGS2, UPF1,
STEAP1, SVIL2P, POR, CYP19A1, IRAK3, TNIP2, ADH1A, SAFB, C1QTNF1, IRS1, MAML3, PISD, PTCH1, RASL11A, ISM1, ZCCHC2, CDIPT, SOD3, CLDN7, PEDS1-UBE2V1, KCNS2, EPHB6, SHC3, TTTY25P, ECE1,
CYP7B1, NYAP1, CFAP126, IL6R, PARM1, PPP1R9B, CSF1, KRT38, TSC22D4, POM121L9P, FKRP, SRPX, CLU, ADAM33, IL1R1, TSHZ1, ZBTB16, TLE1, ADH1B, ZNF519P3, CFD, ALDH1A1, GRK5, AC114755.3, FAM20C,
LRP1B, RIPOR3, CNOT12, TWIST2, FOXF2, PPARG, GLDN, BRINP2, TNFSF13B, PRRT1, FBLN2, MELTF, SRRM3, DAB1, PLEKHA6, PTK2B, ISL2, SHOX2, C3, POU2AF3, PDZK1IP1, DGCR2, CHI3L2, CEBPD, PGAM2,
BHLHE22, HPSE2, DNAJB2, RARRES1, S1PR2, PLB1, OSR2, NAXD, F10, RP11-887P2.3, SERPING1, APOD, SOD2, DKK1, TCIM, SNCAIP, RP11-78F17.3, SIM1, GPRC5B, CPXM2, PIK3R1, WEE1, CRABP1, APCDD1, ATXN7L2,
MASP1, STRA6, IFITM2, SLC39A8, AGTRAP, CD1D, MAOA, CDC42EP4, SLCO3A1, ACSS1, ACVR1B, TMEM79, KCNS3, C1R, IRS2, SVEP1, RASL12, AP5B1, RUSF1, OSR1, TRANK1, SLC26A6, MEIS1, UNKL, OPRL1,
MARCHF10, HCG4P11, FAM167B, GRAMD4, JAK3, TBKBP1, WFS1, MMD, METTL13, PRIMA1, SALL1, RASL11B, SOCS1, CHRDL1, ARHGAP20, FOXF1, SIX5, REXO1L2P, COL27A1, H2BP1, PNMA8B, GSTT1, P2RY11, TBX4, FOXL2,
GRAMD1A, GLUL, GBGT1, OR7E4P, ZNF710, RP13-580B18.2, EGLN2, OSBPL5, GRINA, AC064853.3, PTPRU, TDRD10, KRTAP10-9, OLFM4, WNT11, SAA2-SAA4, RP11-54F2.1, POM121L7P, STOM, SLC61A1, LMTK3, TBX5, MAB21L1, BRD2, GJD3,
HLA-H, BDKRB2, RP11-903H12.5, PDK4, RP11-44N12.4, NADK, CEBPB, TWIST1, LINC02572, NFIL3, SERINC2, CLUHP1, CTD-2230M5.3, DEFB129, KRTAP13-6P, MED15P4, NDUFA5P8, RP11-715L17.1, RPL7AP12, TIMM17BP1, TRIM51DP, TMEM140, PRSS59P, ZFP36, SLC7A7,
CHRM2, COL16A1, IGBP1P5, PZP2P, SLC66A2, ADGRA2, TNFAIP2, MAU2, FBXL12, SORBS1, IFITM9P, NYNRIN, C1RL, POM121L1P, OR7D4, ADH1C, IL15RA, OTULINL, GGT5, ADRA1B, CYP24A1, RASD1, RP11-84H6.1, BCL9L, ST3GAL1,
PRICKLE3, ANG, TECPR2, RAB3D, MBL3P, KCNQ3, LDB1, NFIA, NAMPTP1, CP, GRN, CLIC6, STEAP2, RP11-104C4.4, RP1-4G17.5, IRF2BPL, FBXO31, FURIN, ROM1, RSPO1, TMT1A, RPL34P34, METTL25B, LTBR, CFB,
SIN3B, BOC, CTDSP2, ASTN1, COL7A1, SRC, ADAMTS15, AC004938.5, DGAT2, MTATP6P13, EIF4A2P3, OR10Q1, SAA2, PHETA1, STARD3, MAP3K10, HSD17B1, LGALS9, RANBP10, MMP14, MBL1P, GPR153, AC002310.13, C1S
